alpha-beta T cell receptor complex
Canis lupus familiaris, Gene Ontology annotations

A T cell receptor complex in which the TCR heterodimer comprises alpha and beta chains, associated with the CD3 complex; recognizes a complex consisting of an antigen-derived peptide bound to a class I or class II MHC protein.

Identifier: GO:0042105
Synonyms: alpha-beta T lymphocyte receptor complex; alpha-beta T-cell receptor complex; alpha-beta T-lymphocyte receptor complex; alpha-beta TCR complex
Parent terms: is a T cell receptor complex
Aspect: cellular component
Evidence codes: IBA biological aspect of ancestor; IEA electronic annotation

Genes annotated directly (4):
- A0A8I3NNP1: part of, IBA
- A0A8I3PF21: part of, IBA
- A0A8I3S3J5: part of, IBA
- TRBV19: part of, IEA

Genes annotated directly: part of, IBA; IEA (4):
CD3G CD3D CD3E CD247
